Palmar hyperhidrosis
Homo sapiens, Human Phenotype Ontology gene annotations

Identifier: HP:0006089
Synonyms: Excessive sweating of hands
Parent terms: is a Hyperhidrosis; is a Abnormal skin morphology of the palm
Child terms with annotated genes: Palmoplantar hyperhidrosis (14)

Genes with this phenotype in their diseases (5):
- LAMB3 (laminin subunit beta 3): junctional epidermolysis bullosa, non-Herlitz type (OMIM:226650)
- CCDC91 (coiled-coil domain containing 91): Acrokeratoelastoidosis of Costa (ORPHA:38, occasional)
- NOTCH3 (notch receptor 3): autosomal recessive cerebral arteriopathy with subcortical infarcts and leukoencephalopathy 1 (OMIM:621295, 1/1)
- COL17A1 (collagen type XVII alpha 1 chain): junctional epidermolysis bullosa, non-Herlitz type (OMIM:226650)
- ADAMTS15 (ADAM metallopeptidase with thrombospondin type 1 motif 15): arthrogryposis, distal, type 12 (OMIM:620545, 2/5)

Further genes annotated to more specific terms (14):
CTSB RSPO1 KRT6A PLAA CDSN KRT6B MBTPS2 SERPINB7 KRT17 CFTR KRT16 TRPV3 PERP WNT10A
